Organism: Mus musculus
Source: Gene Ontology annotations
Aspect: biological process
Evidence codes: IMP mutant phenotype

Genes annotated directly (1):
- Elp6 (elongator acetyltransferase complex subunit 6): acts upstream of or within, IMP PMID:30097576

Further genes annotated to more specific terms (35):
Abhd17a, Brcc3, Brcc3dc, Ccdc92, Csnk1a1, Dpp8, Dpp9, Gkn2, Gsdmd, Igtp, Irgm1, Irgm2, Kcnj8, Lats1, Map2k3, Map2k6, Map3k20, Mapk11, Mapk14, Mapk8, Marchf5, Mavs, Nek7, Nlrp1a, Nlrp1b,
Nlrp3, Nlrp6, Pepd, Pycard, Trim31, Trim65, Ufl1, Xpnpep1, Zdhhc1, Zdhhc5

GO term: inflammasome-mediated signaling pathway
An intracellular signal transduction pathway that starts with a ligand binding to a pattern recognition receptor (PRR), assembly of the inflammasome complex, leading to the activation of CASP1 and inducing an inflammatory response. In some cases, inflammasome-mediated signal transduction can lead to programmed cell death, such as pyroptosis.
Identifier: GO:0141084
Synonyms: inflammasome-mediated signal transduction
Parent terms: is a cytoplasmic pattern recognition receptor signaling pathway; part of inflammatory response
Child terms with annotated genes: canonical inflammasome complex assembly (35)
